# UGCGCAA

Organism: Mus musculus
Source: miEAA, miRBase Seed family mature

microRNAs (1):
- mmu-let-7i-3p
